# levodopa

Organism: Homo sapiens
Source: DSigDB
Evidence: text mining of abstracts

Genes named with it (73):
- SLC18A2 (solute carrier family 18 member A2): PMID 22407500, 21229320, 20122661, 20697890, 23363473, 23363473
- EPHB2 (EPH receptor B2): PMID 21946266, 22753408, 24599591, 23261939, 23152595, 23088669
- DNMT1 (DNA methyltransferase 1): PMID 24650244, 23623937, 24510151, 22979934, 20850462, 23072976
- PENK (proenkephalin): PMID 20660274, 19419794, 20828543, 24456747, 24140562, 19576910
- BDNF-AS (BDNF antisense RNA): PMID 21988371, 20882603, 21768599, 20014115, 24008922, 24633632
- MTR (5-methyltetrahydrofolate-homocysteine methyltransferase): PMID 22229124, 20533999, 23358745, 21881474, 20662296, 20884645
- FBXO7 (F-box protein 7): PMID 23196729, 22166450, 22117566, 22117566, 20669327
- GGH (gamma-glutamyl hydrolase): PMID 21543973, 21208059, 20196409, 22483696, 20227898, 19968812
- ACIN1 (apoptotic chromatin condensation inducer 1): PMID 25003162, 24122738, 24486705, 22191072, 23838432
- POMC (proopiomelanocortin): PMID 22919413, 20196409, 23233312, 23233312, 23747830, 19889022
- DDC (dopa decarboxylase): PMID 24079006, 20531394, 21095456, 24166476, 20852413, 21164341
- ADORA2B (adenosine A2b receptor): PMID 24412491, 23483627, 24323318, 25008546, 21606452, 23339054
- TNF (tumor necrosis factor): PMID 23050197, 23973311, 20368333, 23261939, 23017648
- GRIA1 (glutamate ionotropic receptor AMPA type subunit 1): PMID 22539851, 22449381, 23983471, 23360800, 20808799, 21461922
- CYREN (cell cycle regulator of NHEJ): PMID 22343069, 23238963, 22813979, 22517070, 23038403, 25100991
- GRIN2B (glutamate ionotropic receptor NMDA type subunit 2B): PMID 22759925, 20673310, 23756168, 21946266, 24486947, 22561640
- CNR1 (cannabinoid receptor 1): PMID 20340169, 24412491, 19419794, 24196024, 24334069
- COMT (catechol-O-methyltransferase): PMID 23432663, 21095456, 21095461, 24880075, 19676096, 23237479
- SLC7A1 (solute carrier family 7 member 1): PMID 20635303, 24023579, 21710366, 21078384, 21769642, 23875901
- MRPL23 (mitochondrial ribosomal protein L23): PMID 20399833, 20818659, 24788821, 21796351, 22043625, 21179616
- MAOB (monoamine oxidase B): PMID 21645577, 21495068, 22494466, 22592509, 24905523, 21947069
- NKX2-1 (NK2 homeobox 1): PMID 21813802, 21555194, 22166853, 23658034, 22825795
- MTOR (mechanistic target of rapamycin kinase): PMID 21970446, 22179112, 22753408, 20581466, 22028687, 20633623
- IGFBP1 (insulin like growth factor binding protein 1): PMID 23890535, 23890535, 20022447, 20022447, 19663981, 22483696
- GNPTAB (N-acetylglucosamine-1-phosphate transferase subunits alpha and beta): PMID 23283708, 21134016, 21762926, 22295068, 22023411, 23490464
- MPO (myeloperoxidase): PMID 24348138, 24523073, 21710366, 24324587, 22370350, 19947974
- PRL (prolactin): PMID 24329779, 23607456, 24905513, 22325981, 24588500
- ATN1 (atrophin 1): PMID 23138986, 22832064, 22325981, 23430801, 22729819
- GRK6 (G protein-coupled receptor kinase 6): PMID 24376341, 24376341, 22979934, 22979934, 20410529, 23569367
- BBS9 (Bardet-Biedl syndrome 9): PMID 23354116, 21899504, 23548675, 21035976, 21598515
- MC1R (melanocortin 1 receptor): PMID 20184617, 20184617, 19889022, 19889022, 21672031, 21672031
- PARK7 (Parkinsonism associated deglycase): PMID 24748095, 23196729, 22166450, 19595762, 20669327, 24949580
- SLC18A1 (solute carrier family 18 member A1): PMID 24166476, 24054140, 21199451, 20123022, 24088510, 22407500
- LRRK2 (leucine rich repeat kinase 2): PMID 20421934, 23932063, 22166430, 22166430, 22703868, 22703868
- RHO (rhodopsin): PMID 22187305, 24078167, 24172914, 23828323, 19901858, 20140456
- PPP1R1B (protein phosphatase 1 regulatory inhibitor subunit 1B): PMID 23226401, 22539851, 20682746, 21886608, 22753408, 23420105
- YWHAG (tyrosine 3-monooxygenase/tryptophan 5-monooxygenase activation protein gamma): PMID 23679894, 23208668, 21256069, 22517070, 22291786, 19465417
- GRM5 (glutamate metabotropic receptor 5): PMID 20132464, 22884464, 21315648, 20452425, 20036444, 24960254
- GBA1 (glucosylceramidase beta 1): PMID 23818421, 24126159, 24243757, 22173904, 23430873, 23430873
- TSPAN1 (tetraspanin 1): PMID 24213229, 24054145, 22345403, 20606323, 23300642, 24532984
- BCL2 (BCL2 apoptosis regulator): PMID 22045327, 20600573, 24262283, 22293035, 20670675
- INS (insulin): PMID 23143301, 24166476, 23744894, 22572797, 22918877, 22031516
- AKR1B1 (aldo-keto reductase family 1 member B): PMID 22571720, 20927255, 24415170, 21780103, 20669320, 22906103
- CASP3 (caspase 3): PMID 21889550, 23526723, 21683736, 22539619, 22169201, 23261939
- PLXNA3 (plexin A3): PMID 20340169, 22248261, 21820350, 24532491, 21146527, 22044136
- GCH1 (GTP cyclohydrolase 1): PMID 20080183, 22841861, 23389938, 23226401, 22447154, 22294150
- DDOST (dolichyl-diphosphooligosaccharide--protein glycosyltransferase non-catalytic subunit): PMID 23208668, 21276745, 20568091, 23063495, 24513538, 22291786
- AURKB (aurora kinase B): PMID 23939343, 22753408, 20581466, 23261939, 21808606
- TYRP1 (tyrosinase related protein 1): PMID 20140456, 22540983, 24485949, 21672031, 21672031
- ATP13A2 (ATPase cation transporting 13A2): PMID 21542062, 22166450, 22117566, 20683840, 20683840, 20669327
- TACR2 (tachykinin receptor 2): PMID 19914604, 19914604, 23223310, 23613810, 21968930, 23347953
- MAPK3 (mitogen-activated protein kinase 3): PMID 23328768, 22037042, 22510520, 24456747, 22539619, 22293035
- GAD2 (glutamate decarboxylase 2): PMID 20141424, 23059905, 22035030, 20155994, 22834832, 23496922
- HTT (huntingtin): PMID 21143705, 20882603, 22450171, 20884645, 20945430, 22762478
- PAH (phenylalanine hydroxylase): PMID 23375473, 24361276, 22832064, 24168553, 20887755, 24753243
- SLC6A3 (solute carrier family 6 member 3): PMID 23982164, 20199208, 22226489, 23157632, 23861813, 21876323
- GRM4 (glutamate metabotropic receptor 4): PMID 23939343, 23593219, 22664304, 22491024, 22088953, 22787118
- TYR (tyrosinase): PMID 19825418, 20400287, 23158317, 23075798, 23075798, 22119576
- TRAPPC9 (trafficking protein particle complex subunit 9): PMID 21871902, 23401377, 21683736, 22374454, 22483311
- DDR2 (discoidin domain receptor tyrosine kinase 2): PMID 21071948, 20096781, 21918729, 22037579, 22677938, 20077468
- HTR4 (5-hydroxytryptamine receptor 4): PMID 21051107, 22001978, 23811734, 25003162, 22419526, 24361918
- PINK1 (PTEN induced kinase 1): PMID 24904316, 24798695, 21229621, 23238720, 23238720, 24161480
- IGKV2D-29 (immunoglobulin kappa variable 2D-29): PMID 24412491, 24323318, 24673462, 24018435, 22088953, 23360954
- CSF2 (colony stimulating factor 2): PMID 23401377, 20077469, 23406296, 24122060, 19895663, 20818608
- TACR1 (tachykinin receptor 1): PMID 21677200, 23647001, 23375473, 22522443, 23430877, 20337188
- MAOA (monoamine oxidase A): PMID 23863468, 24008922, 22110357, 21628600, 23992249, 21224199
- HTR2A (5-hydroxytryptamine receptor 2A): PMID 23811734, 24054145, 22283753, 24947465, 21892895, 23917951
- DRD3 (dopamine receptor D3): PMID 21557955, 24462727, 22918877, 20945430, 24333147, 23565891
- PDYN (prodynorphin): PMID 20828543, 24456747, 19576910, 21984936, 22370902, 23496922
- MTG1 (mitochondrial ribosome associated GTPase 1): PMID 20498189, 22294150, 23375473, 20108370, 23211702, 21429827
- AATF (apoptosis antagonizing transcription factor): PMID 23250604, 19811797, 21970305, 21370709, 21800056, 24469408
- VEGFA (vascular endothelial growth factor A): PMID 21771855, 22547925, 22547925, 24107965, 22483311
- ACHE (acetylcholinesterase (Yt blood group)): PMID 23307638, 22018823, 21071948, 22677938, 22807560, 20452812
